# abnormal inferior vena cava valve morphology

Organism: Mus musculus
Source: Mouse Genome Informatics, Mammalian Phenotype annotations of single-gene genotypes

any structural anomaly of the semicircular fold of endocardium located on the right atrium at the point of attachment of the inferior vena cava

Genes whose perturbation gives this phenotype (14):
- Trappc9 (trafficking protein particle complex 9): Trappc9<tm1a(EUCOMM)Wtsi>/Trappc9<tm1a(EUCOMM)Wtsi>
- Coro1c (coronin, actin binding protein 1C): Coro1c<tm1a(KOMP)Wtsi>/Coro1c<tm1a(KOMP)Wtsi>
- Cog6 (component of oligomeric golgi complex 6): Cog6<tm1a(EUCOMM)Wtsi>/Cog6<tm1a(EUCOMM)Wtsi>
- Pth1r (parathyroid hormone 1 receptor): Pth1r<tm1a(EUCOMM)Hmgu>/Pth1r<tm1a(EUCOMM)Hmgu>
- Ssr2 (signal sequence receptor, beta): Ssr2<tm1b(EUCOMM)Wtsi>/Ssr2<tm1b(EUCOMM)Wtsi>
- Xpnpep1 (X-prolyl aminopeptidase (aminopeptidase P) 1, soluble): Xpnpep1<tm1a(KOMP)Wtsi>/Xpnpep1<tm1a(KOMP)Wtsi>
- Rpgrip1l (Rpgrip1-like): Rpgrip1l<tm1a(EUCOMM)Wtsi>/Rpgrip1l<tm1a(EUCOMM)Wtsi>
- Prmt7 (protein arginine N-methyltransferase 7): Prmt7<tm1a(EUCOMM)Wtsi>/Prmt7<tm1a(EUCOMM)Wtsi>
- Smg9 (SMG9 nonsense mediated mRNA decay factor): Smg9<tm1b(EUCOMM)Wtsi>/Smg9<tm1b(EUCOMM)Wtsi>
- Atg16l1 (autophagy related 16 like 1): Atg16l1<tm1a(EUCOMM)Wtsi>/Atg16l1<tm1a(EUCOMM)Wtsi>
- Cfap53 (cilia and flagella associated protein 53): Cfap53<em1(IMPC)Wtsi>/Cfap53<em1(IMPC)Wtsi>
- Ltap1 (lipid transport auxiliary protein 1): 4933434E20Rik<tm1a(EUCOMM)Wtsi>/4933434E20Rik<tm1a(EUCOMM)Wtsi>
- H13 (histocompatibility 13): H13<tm1b(KOMP)Wtsi>/H13<tm1b(KOMP)Wtsi>
- Cyfip2 (cytoplasmic FMR1 interacting protein 2): Cyfip2<tm1a(EUCOMM)Wtsi>/Cyfip2<tm1a(EUCOMM)Wtsi>

Identifier: MP:0010490
Synonyms: abnormal Eustachian valve morphology; abnormal sylvian valve morphology
Parent terms: is a abnormal heart valve morphology; is a abnormal heart right atrium morphology
